# autosomal dominant nonsyndromic deafness 67

Organism: Mus musculus
Source: Rat Genome Database disease ontology annotations
Evidence codes: IAGP association of genotype and phenotype

An autosomal dominant nonsyndromic deafness that has material basis in mutation in the OSBPL2 gene on chromosome 20q13.

Genes annotated directly (1):
- Osbpl2 (oxysterol binding protein-like 2): IAGP from MouseDO

Identifier: DOID:0110588
Synonyms: autosomal dominant deafness 67; AUTOSOMAL DOMINANT NONSYNDROMIC HEARING LOSS 67; DFNA67; OSBPL2-related condition
Parent terms: is a autosomal dominant nonsyndromic deafness
